PMC7668614-pone.0242384.s064.xlsx-S7-Br-435-to-1oT-435 Up DN-Gene Symbol 1
Homo sapiens, Enrichr library Rummagene signatures

Study: PMC7668614
Set type: gene sets mined from supplementary tables of open-access papers
Resource: https://rummagene.com/

Labelled up (562):
RNF103-CHMP3, TRPV3, MYOF, MELK, IKBKE, BUB1B, ANGPTL1, GBE1, GALNT15, CCN1, PARVA, AKR1C4, AVEN, USP18, CISD2, CDC6, HAS2, TENT5D, ULBP3, DIPK1A, PGAM4, SPARCL1, ECT2L, CCDC71, ANKRD37,
FAIM, SLC44A5, SSX2, TCF19, ELAC1, DIPK2A, SLC25A24, PRIM2, SSX4, PRRX1, ZNF99, COQ2, COMMD8, SSX3, RP2, CCDC188, EFCAB11, DTWD2, GINS2, PBK, PSAT1, ABHD3, COQ7, PIWIL4, HNRNPA1,
SMC2, ELMO1, ASPM, ACP3, DENND1B, NCAPH, KIF5C, SLC18A1, BDNF, TRANK1, XAF1, P4HA1, ASCC3, FANCI, TNFAIP6, CHAF1B, RMDN2, CENPS-CORT, NKD1, HSP90AA4P, PSKH1, HES1, NRAS, OTOP1, NEIL3,
INO80C, AKR1C2, STEAP1, CUBN, NIPSNAP3B, ADPGK, GPR75-ASB3, SERF1B, SLC38A6, SHISAL1, LMO1, LRRC40, PTGS1, IGDCC4, LNPK, CTCFL, GFPT2, BCL2A1, LCA5L, OTULINL, ANKRD6, SRSF3, EIF2AK2, ACOX3, RPA3,
F3, CREM, CLDN23, KLF5, IL16, GLDC, RAD51, SMIM31, CHL1, AK4P3, SHLD1, PLK4, ATAD2, OLFML3, MYLK3, APOL6, MIA2, TEX30, CCNJL, MFSD1, ARHGAP10, ZXDA, PDK1, FAM107B, FAM180A,
SRSF6, CENPI, RTL8A, OBI1, H2AZ1, PCDHA8, TLR4, CPN1, NXT2, GPR39, BNIP3, FANCB, ZNF729, CALM1, GRM6, TMEM237, MDFIC, RHOB, CCN2, PCDHA6, DUSP2, NTM, ZNG1A, NEMP2, FAM124B,
MTFMT, KLHL23, H2AC7, ITGB8, ADCK1, SWSAP1, POLQ, OAS2, FAM184A, TFF3, MCM5, CTHRC1, ESR1, TYRP1, RTL8B, CEP72, TDRD9, METTL15P1, CCL28, CENPM, ANO10, SLC2A1, STRADB, COMMD4, EMP1,
CRMP1, AARS2, DGKG, SCML4, GHR, CTAGE6, EGLN1, EPHB1, SNX9, MANEA, HFE, TCAF2, HMGB1, PKD2, LCMT2, GBP3, CD300C, ANKRD61, TMEM45A, ANXA2, SLC35D1, SKP2, ULBP2, PRKAR1B, NDC80,
SAMD9L, ACAN, PPFIA4, TSPAN10, CTSL, SEMA3A, KHDC1, KCNMB3, POGLUT3, VRK1, MCTP2, HPSE, ZXDB, LANCL2, EGR3, CMPK2, ATP6V0D2, PCLAF, PGAM1, RBM3, HOXD1, SGK1, ZNG1E, SNRPB2, C2CD2,
ZNG1F, POF1B, AP1S3, SSX7, PRIMA1, SSX4B, CSE1L, GBP2, DHFR, STAG1, LPAR4, CHMP3, KLF4, CCT5, CPLANE1, CARD6, OR2A14, RBL1, PCNA, SANBR, LDHA, PARPBP, CECR2, PCDHGA9, SMARCA1,
AKR1C1, SMAGP, CTAGE1, PUS7, DCK, CTAGE8, ZNF91, GRIN2A, GSTCD, ITIH5, CENPU, GRTP1, SYTL2, SNX25, TDRD7, GINS4, CD109, CENPS, FOS, TSPAN15, ASB3, FECH, NAP1L3, ASPRV1, FRZB,
DNAJC22, CFAP119, PMP2, SETMAR, ACOT11, CCN4, MYBL2, ZNG1C, MTSS1, ZNF107, CCNYL1, SCN11A, BRMS1L, SPATS1, SLC24A2, RAB7B, ACKR4, CTSS, TRIP13, EYA4, SLC25A21, TUBA1B, FUNDC1, FHDC1, TNFAIP8,
ZWILCH, RAP2A, ZNF827, ASB2, PRAG1, DGKI, HMGN2, SEMA6D, TRIM59, EPDR1, HRCT1, ZC3H11A, NUDT18, ABRACL, ZNF185, TSGA13, GBP1, SOWAHC, VLDLR, BNIP3L, AK4, ATP9A, CA9, AKR1C3, KRT75,
ASB9, ZFP37, DHFR2, KHDC1L, TMEM67, GPD2, FASTKD3, FAP, NMI, SSX1, ABCA1, BCLAF1, CEMIP, TPH1, TXNDC9, MYB, EDARADD, IER3, ING2, SNAI2, MCM10, ADM, DOCK7, AKR1B15, CHRNA5,
ANLN, CLSPN, TCAF2C, BORCS7, PUS7L, COQ3, SERF1A, PAX6, TFF2, AKR1B10, KCNQ5, ZNG1B, CD4, POLD3, CASP1, ORC6, NRG4, EDEM1, TRIM2, KIF11, GALNT7, SMO, GTF3C6, ASL, DTL,
EGR2, KIAA1614, CCDC69, TADA2A, IAH1, VEPH1, S100A3, PDE3B, PIWIL2, B4GALT6, ZC3H11B, POLA1, RTN4R, BRCC3, S100A4, AXL, SIRPA, BLOC1S4, HAT1, RALGPS2, POLA2, PPP1R9A, ZFYVE16, HMGB3, MRPL13,
ABCB10, XXYLT1, N4BP2, UBE2Q2, RAD51AP1, CEP76, ESRP1, GALNT12, POLE2, RFC5, MMP8, RMI1, RTL8C, DPP3, SLAMF1, MLLT11, SLC26A4, SHCBP1, CLN6, MX2, SCHIP1, PHACTR3, RND3, CAPG, ARSB,
ULBP1, DCPH1, MX1, CCNYL2, HSP90AA1, SCN8A, SLC24A5, MRPL39, RANBP2, TIPARP, PRNP, DHX35, TMPO, HNRNPA1L3, B3GLCT, EGR1, SPC25, SRBD1, LIN9, KIF14, HYLS1, COL19A1, SSX8P, IKBIP, FAXC,
FST, THBS1, EXOSC8, SNN, DSTN, CTAGE9, PSMD14, IDH1, NIPAL4, TM4SF19, RRM1, SSX9P, MTMR12, FEZ2, ZNF208, NEK10, CSTA, NIPSNAP3A, TMEM106A, CTTNBP2, NEK3, TFRC, SMYD2, ERFE, DOK3,
PEX3, SGO2, OIP5, CCNYL3, SHROOM2, MAGEE1, TYMS, KRT27, YAF2, MAP4K1, IDE, NCKAP5, DDX60, TMEM98, ANXA1, HOMER1, TMEM218, CHRNA6, SPRYD7, STEAP1B, MTBP, GINS1, SIK1, SPATA9, ACOX2,
AMMECR1, GPR75, NUDT15, SSX2B, UBQLNL, DSN1, ACSL5, SSX6P, CASP6, LYSMD2, SSX5, MND1, NCAPG2, CTAGE15, MCM6, HNRNPA1L2, IL2RB, PLXNC1, TUBB6, UNC13C, SPAG1, CGAS, PGK1, IQGAP2, OXCT1,
F2RL2, PCDHGB4, CASD1, MAGOHB, ANXA2P2, METTL15, TNS1, ST6GALNAC3, MPZL3, WNT10B, COMMD7, DTD1, MPHOSPH6, TLR3, TLCD3A, ERCC6L, CTSV, SGPP2, POLR3B, NFATC2, MPPED2, OSTN, AKAP7, ANO3, CDC45,
TMED6, TPM1, FOXO6, RIMS3, USP41P, TSLIG3B, PHTF1, MESD, ADGRL3, CTAGE4, NPTN, SORBS2
